# GO0000139 golgi membrane

Organism: Mus musculus
Source: miEAA, miRWalk GO mature

microRNAs (30):
mmu-miR-7b-5p mmu-miR-19b-3p mmu-miR-122-5p mmu-miR-9-5p mmu-miR-425-5p mmu-miR-149-5p mmu-miR-541-5p mmu-miR-181a-5p mmu-miR-136-5p mmu-miR-155-5p mmu-miR-17-5p mmu-miR-190a-5p mmu-miR-145a-5p mmu-miR-133a-3p mmu-miR-15a-5p mmu-miR-26a-5p mmu-miR-34b-5p mmu-miR-30a-5p mmu-miR-362-5p mmu-miR-340-5p mmu-miR-107-3p mmu-let-7b-5p mmu-miR-103-3p mmu-miR-30e-5p mmu-miR-301b-3p
mmu-miR-297a-5p mmu-miR-223-3p mmu-miR-124-3p mmu-miR-1a-3p mmu-miR-143-3p
